Organism: Homo sapiens
Source: Harmonizome dataset GeneRIF Biological Term Annotations
Set type: biological term
Association: gene-biological term associations from literature-supported statements describing functions of genes
Measurement: association by literature curation

Genes (11):
KLK5, BAX, CSNK2A1, BCL2, ABCB1, KLK11, ABCG2, TOP2B, COL1A1, MGAT5, GPC3

Set: mitoxantrone
A hydroxyanthraquinone that has formula C22H28N4O6. (Chemical Entities of Biological Interest Ontology, CHEBI_50729)
